Disease: early-onset epilepsy
Species: Homo sapiens
Database: Rat Genome Database disease ontology annotations
Description: This is a an epilepsy characterized by infantile or childhood onset of various possible types of seizures with possible global developmental delay, intellectual disability, or variable response to treatment with activated vitamin B6.
Identifier: DOID:9009338
Synonyms: EPILEPSY, EARLY-ONSET
Parent terms: is a epilepsy
Child terms with annotated genes: early-onset epilepsy 2 (1); early-onset epilepsy 3 (1); pyridoxine-dependent epilepsy (4)
Evidence codes: IAGP association of genotype and phenotype

Genes annotated directly (2):
- CBL (Cbl proto-oncogene): IAGP from ClinVar PMID:19387008
- CELSR1 (cadherin EGF LAG seven-pass G-type receptor 1): IAGP from ClinVar PMID:25741868

Further genes annotated to more specific terms (6):
- ATP6V0C (ATPase H+ transporting V0 subunit c)
- PLPBP (pyridoxal phosphate binding protein)
- ALDH7A1 (aldehyde dehydrogenase 7 family member A1)
- PNKP (polynucleotide kinase 3'-phosphatase)
- GRIN2A (glutamate ionotropic receptor NMDA type subunit 2A)
- SETD1A (SET domain containing 1A, histone lysine methyltransferase)
